Phenotype: abnormal negative regulation of DNA replication initiation
Species: Schizosaccharomyces pombe
Database: PomBase single-locus phenotype annotations
Description: A regulation phenotype in which negative regulation of the initiation of DNA-dependent DNA replication is abnormal. May result in re-replication of all or part of the genome.
Identifier: FYPO:0004757
Synonyms: abnormal negative regulation of DNA-dependent DNA replication initiation
Parent terms: is a abnormal regulation of DNA replication initiation
Child terms with annotated genes: abnormal negative regulation of mitotic DNA replication initiation (16)

Genes whose perturbation gives this phenotype (1):
- cdc18 (MCM loader): cdc18-C(150-577) (partial_amino_acid_deletion, Overexpression, Flow cytometry data) PMID:9739083

Further genes annotated to more specific terms (15):
cdc11, cdc12, cdc13, cdc2, cdc4, cdc8, cds1, cul4, cut2, hus1, orc2, pop1, pop2, rum1, srw1
